Organism: Homo sapiens
Source: Harmonizome dataset NURSA Protein-Protein Interactions
Set type: interacting protein
Association: protein-protein associations by co-occurrence of proteins in complexes recovered using IP-MS
Measurement: protein complex by immuno-precipitation followed by mass spectrometry

Genes (6):
WDHD1 TIGD4 HMBOX1 MDH1B HECTD3 RAB38

Gene list: MTUS1
microtubule associated tumor suppressor 1. This gene encodes a protein which contains a C-terminal domain able to interact with the angiotension II (AT2) receptor and a large coiled-coil region allowing dimerization. Multiple alternatively spliced transcript variants encoding different isoforms have been found for this gene. One of the transcript variants has been shown to encode a mitochondrial protein that acts as a tumor suppressor and partcipates in AT2 signaling pathways. Other variants may encode nuclear or transmembrane proteins but it has not been determined whether they also participate in AT2 signaling pathways. [provided by RefSeq, Jul 2008] (NCBI Entrez Gene Database, 57509)
Link: http://www.ncbi.nlm.nih.gov/gene/57509
